Organism: Homo sapiens
Source: ChEA3 tissue library, lung
Content: genes co-expressed with the factor in samples of this tissue

Co-expressed genes (300):
RP11-126D17.1, RP1-92C4.1, RP11-747I9.1, UBE2WP1, OR5AC2, CCNG2P1, RP11-684B20.1, TAAR4P, RPS7P6, OR8H3, DEFB121, OR10Q2P, OR4A44P, RP11-707M1.7, CCNJP1, MTATP6P14, MTCO1P43, RP11-485B17.10, ZNF736P8Y, RP11-421N10.1, AC083760.1, RP11-346K17.3, SFPQP1, RPL30P9, H1-8,
BRK1P2, MTND4P3, RPL37P21, USP9YP35, RPS28P1, RP11-332E19.1, RP11-285A15.1, KRTAP19-11P, RP5-1033K19.2, CDY3P, RP11-528A4.3, RP11-511B23.4, RP11-218E15.1, TCEA1P1, CRYGGP, RAF1P1, DPRXP7, NDUFB2P1, RP13-577H12.3, RP11-58H15.3, RP11-321E2.7, CIAO2AP1, CASP1P1, TOMM22P5, RP4-800G7.3,
KRTAP19-8, TGIF2LY, RP11-136I13.2, MTND2P7, OR5AN1, POLR3KP1, SSX9P, AC132479.4, OR5D3, PRR32, OR4C4P, RBMY1A3P, TUBB8P5, OR8S21P, FAM90A16, RP11-74D3.2, AC009237.5, KRTAP10-11, VSX2, TBC1D3P4, CDRT15P10, OR5D18, CTC-451A6.5, OR51F1, DPPA5P2,
RP3-425C14.7, RP5-1108M17.5, RGPD3, CTC-436K13.4, RP11-467J12.3, RANP7, CTD-2183H9.7, RP11-119H12.1, OR10A5, HNRNPA3P13, PCMTD1P1, RP11-15D14.1, HMGB1P30, RP3-508D13.1, OR2H4P, RP11-281O15.2, KRTAP4-3, RP11-294C11.10, RFPL4AP7, CEACAMP4, RP11-323C15.1, UTS2, NIPA2P5, OR5J2, PGAM1P1,
OR6Y1, OR4A21P, RP11-504E21.1, AC062016.1, OR1F12P, RP13-313G19.2, TRIM53CP, RP1-180M12.1, CTD-2516K3.3, OR8B12, RP11-46D6.4, TNFSF4, COPS8P3, PRAMEF11, RP11-578F21.2, RP11-144M17.1, RP11-986E7.2, MED15P5, OR13C6P, AC011515.2, USP9YP14, FAM90A23, RP3-378P9.2, RP11-113D19.9, RPL30P3,
RP11-561N12.8, AC006026.1, IFNA21, KRTAP10-10, RBMY2TP, IGLON5, RP11-592H6.3, AC008264.4, OR7E33P, USP9YP13, GOT1L1, OR7E145P, CDC42P5, RP4-700A9.1, RP11-698E18.1, LYPLA2P3, OR8F1P, CTC-523E23.10, AC093166.2, RP11-119H12.4, OR7C1, RPUSD4, IMMP1LP1, RP11-386B1.1, RP11-231I13.2,
RP11-347H15.1, ENO1P3, PRELID3BP6, SERPINA13P, RPS17P15, CTC-320C6.1, MYF6, CTC-394G3.2, NACAP5, ACTG1P13, UBE2D3P1, VDAC2P1, AC016908.1, MGAT2P1, OR7E106P, RP1-95L4.2, RP11-209D20.2, WHRN, RGPD4, PGCKA1, RP11-14K2.1, MRGPRX3, ADIPOR1P1, RP11-38O14.5, RP13-619I2.2,
RP11-41L14.1, SLC2A13P1, CTD-2336O2.2, MTCO3P38, VN1R38P, HSPD1P15, RPL7P28, TMEM167AP1, ZNF705CP, OR4F17, RPL3P11, RP11-25J3.2, PRAMEF2, AC093826.1, USP17L13, RP11-203F10.1, VCF1, HMGB4, THAP12P2, TUBB1P1, AC005786.3, CTD-2015B23.2, GPX5, PIEZO1P2, NKAIN3,
RP11-114H24.2, PHB1P18, BTF3P10, RP11-301G19.2, SNX19P1, RPS20P10, SIGLEC20P, OR1E1, AC002366.3, KATNBL1P1, RP11-349G13.3, BEND3P2, RP1-197J16.2, CTC-512J14.7, RP1-136J15.5, RP1-303A1.1, AC019129.1, MAP1LC3B2, AC133141.1, MMD2, KRT26, RP11-502M1.1, RP11-1072N2.2, RP11-157L10.1, RP11-458F8.1,
KLC3, GNG4, RPL5P2, TP53AIP1, SLC17A2, RPS20P21, RP11-46I1.2, AC012314.19, HSFY3P, RP11-572P18.2, RPL15P21, OTOP2, KCP, ART2BP, RPL23AP38, TRGJP1, GHC-1077H7.2, AC023271.1, RP11-497J7.4, RPS5P3, AC069213.4, RP11-129B9.2, AMDHD1, CYP4F27P, OR2V1,
OR8J1, RP1-253B10.2, AKAP4, MTND4P17, OR51I1, ABC12-47964100C23.1, EPS15L1, RP11-383G6.4, NOBOX, USP9YP2, CTB-179I1.1, MARK2P6, CH17-164J11.1, PPY2P, RP11-546B8.6, RP11-384D10.1, RBMXP4, RP4-591B8.2, MRGPRX2, MTND2P13, OR2A13P, RPL7AP31, FFAR1, RP11-404G16.2, OFD1P8Y,
BRD7P6, RP11-164N20.2, RP11-758H6.1, TKTL2, RP11-386I23.1, SCGB2A2, JMJD6, RP11-748H22.2, CTB-52I2.3, OR1M1, HDAC1P1, CLUHP11, AL645728.1, CDY18P, RP11-432F4.2, RP11-261C10.8, RP11-339F13.2, GDNF, RP11-126O22.10, CYP4F10P, ASTE1, RPL23AP62, RP11-272P10.3, SLC12A3, RP11-104C4.2

Transcription factor: TBPL2 (TATA-box binding protein like 2)
